# exosome (RNase complex)

Organism: Mus musculus
Source: Gene Ontology annotations
Aspect: cellular component
Evidence codes: IBA biological aspect of ancestor; IEA electronic annotation; ISO sequence orthology; ISS sequence or structural similarity; NAS non-traceable author statement

A ribonuclease complex that has 3-prime to 5-prime exoribonuclease activity and possibly endoribonuclease activity, producing 5-prime-phosphomonoesters. Participates in a multitude of cellular RNA processing and degradation events preventing nuclear export and/or translation of aberrant RNAs. Restricted to processing linear and circular single-stranded RNAs (ssRNA) only. RNAs with complex secondary structures may have to be unwound or pre-processed by co-factors prior to entering the complex, esp if the 3-prime end is structured.

Genes annotated directly (15):
- Exosc4 (exosome component 4): part of, NAS PMID:20531386; ISS; IEA; ISO
- Exosc10 (exosome component 10): part of, ISS; IEA; ISO
- Exosc8 (exosome component 8): part of, NAS PMID:20531386; IEA; ISS; ISO
- Mtrex (Mtr4 exosome RNA helicase): colocalizes with, IEA; ISO
- Dis3 (DIS3 homolog, exosome endoribonuclease and 3'-5' exoribonuclease): part of, NAS PMID:20531386
- Dis3l (DIS3 like exosome 3'-5' exoribonuclease): part of, IEA
- Exosc7 (exosome component 7): part of, NAS PMID:20531386; ISS; IEA; ISO
- Exosc2 (exosome component 2): part of, NAS PMID:20531386; IEA; ISO; ISS
- Mphosph6 (M phase phosphoprotein 6): colocalizes with, IEA; ISO | part of, ISS; ISO
- Exosc5 (exosome component 5): part of, NAS PMID:20531386; ISS; IEA; ISO
- Exosc9 (exosome component 9): part of, NAS PMID:20531386; IEA; ISS; ISO
- Exosc6 (exosome component 6): part of, NAS PMID:20531386; ISS; IEA; ISO
- Exosc1 (exosome component 1): part of, NAS PMID:20531386; IEA; ISO; ISS
- Exosc3 (exosome component 3): part of, NAS PMID:20531386; IEA; ISS; ISO
- C1d (C1D nuclear receptor co-repressor): part of, IBA

Shown not to apply (1):
- Zfp36 (zinc finger protein 36): colocalizes with, ISS

Further genes annotated to more specific terms (4):
- Carhsp1 (calcium regulated heat stable protein 1)
- Gtpbp1 (GTP binding protein 1)
- Nvl (nuclear VCP-like)
- Wdr74 (WD repeat domain 74)

Identifier: GO:0000178
Synonyms: exosome (ribonucleasease complex); exosome multienzyme ribonuclease complex
Parent terms: is a exoribonuclease complex; part of intracellular anatomical structure
Child terms with annotated genes: nuclear exosome (RNase complex) (15); cytoplasmic exosome (RNase complex) (14)
